# palatal rugae epithelium

Organism: Mus musculus
Source: Alliance of Genome Resources curated wild-type expression
Aspect: anatomical structure

Genes expressed here (21):
- Bmp4 (bone morphogenetic protein 4): (TS22, RNA in situ) PMID:7589793
- E2f1 (E2F transcription factor 1): (TS23, immunohistochemistry) PMID:14703996
- Mapk8 (mitogen-activated protein kinase 8): (TS22, immunohistochemistry) PMID:31226309
- Pcna (proliferating cell nuclear antigen): (TS23, immunohistochemistry) PMID:14703996
- Sdc1 (syndecan 1): (TS22, immunohistochemistry) PMID:7867507
- Jag1 (jagged 1): (TS22, RNA in situ) PMID:9108364
- Anp32b (acidic nuclear phosphoprotein 32 family member B): (TS23, immunohistochemistry) PMID:14703996
- Shh (sonic hedgehog signaling molecule): (TS23, RNA in situ) PMID:34353359; (TS22, RNA in situ) PMID:7589793; 2 more
- Etv5 (ets variant 5): (TS22, RNA in situ) PMID:20348033
- Fgf3 (fibroblast growth factor 3): (TS22, RNA in situ) PMID:20348033
- Gli1 (GLI-Kruppel family member GLI1): (TS23, RNA in situ) PMID:34353359
- Notch1 (notch 1): (TS22, RNA in situ) PMID:31226309
- Mdk (midkine): (TS22, immunohistochemistry) PMID:7867507
- Wnt11 (WNT family member 11): (TS22, RNA in situ) PMID:31226309
- Fgfr2 (fibroblast growth factor receptor 2): (TS22, RNA in situ) PMID:20348033
- Ptn (pleiotrophin): (TS22, immunohistochemistry) PMID:7867507
- Celsr1 (cadherin, EGF LAG seven-pass G-type receptor 1): (TS22, RNA in situ) PMID:31226309
- Barx1 (BarH-like homeobox 1): (TS22, RNA in situ) PMID:31226309
- Pitx2 (paired-like homeodomain transcription factor 2): (TS22, RNA in situ) PMID:31226309
- Boc (BOC cell adhesion associated, oncogene regulated): (TS23, RNA in situ) PMID:27811357
- Fgf9 (fibroblast growth factor 9): (TS22, RNA in situ) PMID:20348033

Identifier: EMAPA:35639
Parent terms: is a oral region epithelium; part of palatal rugae
